Organism: Danio rerio
Source: Alliance of Genome Resources disease annotations
Evidence codes: IEA electronic annotation

Associated genes (1):
- gjc2 (gap junction protein gamma 2): implicated via orthology, IEA based on GJC2 (Hsa)

Disease: hereditary spastic paraplegia 44
A hereditary spastic paraplegia that has material basis in mutation in the GJC2 gene on chromosome 1q42.
Identifier: DOID:0110796
Synonyms: autosomal recessive spastic paraplegia 44; spastic paraplegia 44; SPG44
Parent terms: is a autosomal recessive disease; is a hereditary spastic paraplegia
